Transcription factor: unc-30 (Homeobox domain-containing protein;Homeobox protein unc-30)
Species: Caenorhabditis elegans
Database: TFLink, small- and large-scale evidence

Targets (426):
rpl-24, rfp-1, tub-2, rpl-18A, snrp-40.1, unc-33, ipgm-1, ceh-13, hbl-1, immt-1, ubc-19, spr-1, rpl-9, eat-16, eef-1G, jnk-1, hlh-11, ceh-20, plx-2, ric-3, dct-15, nhl-2, npp-14, ncs-2, nhr-40,
rsp-2, msh-5, btf-1, drap-1, cnt-1, sto-2, acs-10, inx-10, met-1, twk-23, enpl-1, crld-1, tag-340, lin-59, ife-4, vpr-1, apt-9, htz-1, nspd-9, egl-30, acs-19, npr-26, clp-1, abhd-3.1, ntl-11,
cdk-4, aps-2, fbxa-222, unc-76, agl-1, ser-2, dnj-28, tbb-1, iff-2, emb-1, ppk-3, dld-1, mrck-1, mig-13, zyg-8, trap-3, dhs-2, rpl-41.2, atf-6, nhr-32, top-2, pigm-1, lin-39, hsp-6, rec-1,
tent-5, rpl-31, rab-7, acl-1, unc-30, fbxa-128, vha-15, rpl-12, acr-12, pry-1, atp-3, nac-3, sec-15, ttc-7, gex-3, hsr-9, arx-3, ndk-1, sec-61.B, cest-26, algn-14, pif-1, crt-1, spk-1, set-16,
tag-68, rpl-3, cdk-5, frg-1, hat-1, daf-16, spn-4, lntl-1, ucr-1, set-26, vps-51, rps-20, ire-1, unc-80, lfi-1, ipla-7, unc-46, rcor-1, klp-4, twk-43, ppm-1.H, gpaa-1, dnj-19, rpl-39, cup-14,
ints-4, rsp-1, rpl-7A, nape-1, unc-32, unc-83, nhr-3, vps-39, rsp-6, ftt-2, apb-1, sir-2.2, ttx-7, unc-26, cox-4, fbp-1, grk-2, aka-1, rps-10, tmem-107, hsp-60, akir-1, gsa-1, ddx-17, cct-1,
spe-39, fau-1, myrf-1, aman-1, pld-1, cap-2, aco-2, ptrn-1, sco-1, nkb-3, rps-27A, ant-1.1, ddx-15, calf-1, sup-1, seip-1, snt-4, sucl-1, eef-1B.1, jtr-1, rskn-1, rpl-15, unc-50, alh-6, fcho-1,
allo-1, wapl-1, ska-3, jun-1, act-2, lsy-13, wip-1, algn-5, taf-12, uggt-1, gob-1, ttbk-5, pck-2, eat-18, unc-69, aldo-1, lin-23, dnj-14, mek-5, arrd-18, rpl-34, nhr-49, nos-3, maco-1, snap-1,
tsp-21, rund-1, rgs-2, lit-1, mpz-1, zip-2, imb-1, ippk-1, let-607, npp-5, ifet-1, ttr-39, rab-3, daf-14, snr-4, unc-37, cept-2, ekl-4, pak-1, imp-2, max-1, noca-1, eef-1A.1, gmps-1, mrps-25,
mec-6, rps-12, rab-5, tmed-10, npp-3, glit-1, sor-3, unc-38, rpl-38, rheb-1, spds-1, icmt-1, slc-36.4, rps-19, zfp-3, ipp-5, lin-46, rad-51, bed-1, mdt-19, dnj-11, acy-1, plrg-1, lin-28, lmd-3,
acs-2, ile-2, rgs-1, aip-1, num-1, mut-15, epn-1, ani-1, seb-3, cnnm-2, ubc-6, chd-7, mcrs-1, nhr-64, tba-2, lsy-12, rib-2, cca-1, cey-1, his-1, inpp-1, vig-1, czw-1, ehs-1, aakg-2,
mig-5, rpl-35, atp-1, tasp-1, cel-1, spat-3, fat-1, dhhc-14, unc-25, rps-15A, serp-1.1, hsp-70, pqn-87, dpy-23, txt-19, prp-19, glb-20, epg-7, comp-1, malt-1, rpl-11.2, pxf-1, rps-3A, lpd-7, gly-13,
arf-6, ilys-4, nhr-15, rpl-8, alh-9, rpl-23, attf-3, polh-1, klp-7, unc-36, hgap-1, smu-1, npp-7, dnj-22, swp-1, cJTB-like, ddp-1, atg-13, nape-2, vps-25, lin-35, abcf-2, cle-1, clp-4, cct-6,
imb-3, nlp-78, acer-1, lgc-46, act-3, ostf-4, nhr-48, nmat-2, unc-85, cyc-2.1, mca-3, molo-1, natc-1, pri-2, ppk-1, cdc-48.1, act-1, pqbp-1.1, rbf-1, ags-3, pfs-2, hint-3, spr-4, mif-3, jph-1,
scpl-3, ceh-38, brc-1, alg-1, swsn-3, gpcp-1, vps-60, unc-47, nhr-47, set-21, kcc-2, prp-8, bath-42, sta-1, ppm-1.A, pxn-1, tim-1, lin-54, ubq-2, mekk-3, copb-2, pghm-1, apa-2, syd-2, cct-7,
unc-43, unc-16, dsh-1, kel-3, ric-7, mdt-1.2, trap-2, unc-41, sec-61.G, drr-2, aakb-2, exoc-8, supr-1, sbt-1, ctf-4, glb-10, pdxk-1, fib-1, bmy-1, vha-8, unc-40, egl-21, mex-1, stn-1, casy-1,
szy-2, ugt-18, rpl-14, mog-4, tsp-7, cla-1, rps-26, crml-1, twf-2, ran-4, timm-23, sms-2, hum-2, klp-11, larp-1, bud-31, mec-9, riok-2, rps-28, hxk-1, erp-44.1, mel-46, gmeb-1, ppm-2, mtcu-2,
mct-3
